Set: Echovirus E5 full_polyprotein 1..2196
Species: Homo sapiens
Database: Enrichr library Virus-Host PPI P-HIPSTer 2020
Set type: human proteins that interact, or are predicted to interact, with a virus or viral protein
Resource: http://phipster.org/

Genes (125):
- ACTA1 (actin alpha 1, skeletal muscle)
- ACTB (actin beta)
- APOH (apolipoprotein H)
- APP (amyloid beta precursor protein)
- ARHGEF11 (Rho guanine nucleotide exchange factor 11)
- ARHGEF4 (Rho guanine nucleotide exchange factor 4)
- ATM (ATM serine/threonine kinase)
- ATP1B1 (ATPase Na+/K+ transporting subunit beta 1)
- BAG3 (BAG cochaperone 3)
- BRCA1 (BRCA1 DNA repair associated)
- C1R (complement C1r)
- C1S (complement C1s)
- C2 (complement C2)
- C4BPA (complement component 4 binding protein alpha)
- C6 (complement C6)
- CBX5 (chromobox 5)
- CD101 (CD101 molecule)
- CD46 (CD46 molecule)
- CD55 (CD55 molecule (Cromer blood group))
- CD8A (CD8 subunit alpha)
- CD8B (CD8 subunit beta)
- CDK2 (cyclin dependent kinase 2)
- CFB (complement factor B)
- CFH (complement factor H)
- CFHR1 (complement factor H related 1)
- CFHR2 (complement factor H related 2)
- CFHR3 (complement factor H related 3)
- CFHR4 (complement factor H related 4)
- CFHR5 (complement factor H related 5)
- CMAS (cytidine monophosphate N-acetylneuraminic acid synthetase)
- CR2 (complement C3d receptor 2)
- CSMD1 (CUB and Sushi multiple domains 1)
- CSMD2 (CUB and Sushi multiple domains 2)
- CSMD3 (CUB and Sushi multiple domains 3)
- CSNK2A1 (casein kinase 2 alpha 1)
- CSNK2A2 (casein kinase 2 alpha 2)
- CTNNB1 (catenin beta 1)
- CUL1 (cullin 1)
- CUL3 (cullin 3)
- CUL4B (cullin 4B)
- DAAM1 (dishevelled associated activator of morphogenesis 1)
- DIAPH1 (diaphanous related formin 1)
- DIDO1 (death inducer-obliterator 1)
- EGFR (epidermal growth factor receptor)
- EIF2A (eukaryotic translation initiation factor 2A)
- ELAVL1 (ELAV like RNA binding protein 1)
- ENAH (ENAH actin regulator)
- EP300 (EP300 lysine acetyltransferase)
- ESR1 (estrogen receptor 1)
- EVL (Enah/Vasp-like)
- EZR (ezrin)
- F13B (coagulation factor XIII B chain)
- F2 (coagulation factor II, thrombin)
- FASLG (Fas ligand)
- FBLN7 (fibulin 7)
- FBXO11 (F-box protein 11)
- FLNA (filamin A)
- FMNL1 (formin like 1)
- FN1 (fibronectin 1)
- GABBR1 (gamma-aminobutyric acid type B receptor subunit 1)
- GRB2 (growth factor receptor bound protein 2)
- GSK3B (glycogen synthase kinase 3 beta)
- HP (haptoglobin)
- ICAM1 (intercellular adhesion molecule 1)
- ICAM2 (intercellular adhesion molecule 2)
- ICAM4 (intercellular adhesion molecule 4 (Landsteiner-Wiener blood group))
- ITGA4 (integrin subunit alpha 4)
- ITSN1 (intersectin 1)
- KIR3DS1 (killer cell immunoglobulin like receptor, three Ig domains and short cytoplasmic tail 1)
- LILRB1 (leukocyte immunoglobulin like receptor B1)
- LILRB2 (leukocyte immunoglobulin like receptor B2)
- MASP2 (MBL associated serine protease 2)
- MDM2 (MDM2 proto-oncogene)
- MEX3C (mex-3 RNA binding family member C)
- MSN (moesin)
- NMT1 (N-myristoyltransferase 1)
- NOTCH1 (notch receptor 1)
- NPM1 (nucleophosmin 1)
- PAPPA2 (pappalysin 2)
- PDE4D (phosphodiesterase 4D)
- PFAS (phosphoribosylformylglycinamidine synthase)
- RAD23B (RAD23 nucleotide excision repair protein B)
- SELE (selectin E)
- SELL (selectin L)
- SELP (selectin P)
- SEZ6 (seizure related 6 homolog)
- SEZ6L (seizure related 6 homolog like)
- SEZ6L2 (seizure related 6 homolog like 2)
- SFN (stratifin)
- SH2B2 (SH2B adaptor protein 2)
- SMURF1 (SMAD specific E3 ubiquitin protein ligase 1)
- SOS2 (SOS Ras/Rho guanine nucleotide exchange factor 2)
- SQSTM1 (sequestosome 1)
- SRC (SRC proto-oncogene, non-receptor tyrosine kinase)
- SRPK2 (SRSF protein kinase 2)
- SRPX (sushi repeat containing protein X-linked)
- STAT1 (signal transducer and activator of transcription 1)
- STAT3 (signal transducer and activator of transcription 3)
- SUMO1 (small ubiquitin like modifier 1)
- SUMO2 (small ubiquitin like modifier 2)
- SUSD4 (sushi domain containing 4)
- SVEP1 (sushi, von Willebrand factor type A, EGF and pentraxin domain containing 1)
- TAPBP (TAP binding protein)
- TARS1 (threonyl-tRNA synthetase 1)
- TERF1 (telomeric repeat binding factor 1)
- TERF2 (telomeric repeat binding factor 2)
- TP53 (tumor protein p53)
- TPO (thyroid peroxidase)
- TRIB3 (tribbles pseudokinase 3)
- TRIM28 (tripartite motif containing 28)
- TTN (titin)
- UBC (ubiquitin C)
- UBD (ubiquitin like modifier D)
- VARS1 (valyl-tRNA synthetase 1)
- VCAM1 (vascular cell adhesion molecule 1)
- VCAN (versican)
- VHL (von Hippel-Lindau tumor suppressor)
- VSTM2B (V-set and transmembrane domain containing 2B)
- WASF1 (WASP family member 1)
- YWHAB (tyrosine 3-monooxygenase/tryptophan 5-monooxygenase activation protein beta)
- YWHAE (tyrosine 3-monooxygenase/tryptophan 5-monooxygenase activation protein epsilon)
- YWHAG (tyrosine 3-monooxygenase/tryptophan 5-monooxygenase activation protein gamma)
- YWHAH (tyrosine 3-monooxygenase/tryptophan 5-monooxygenase activation protein eta)
- YWHAQ (tyrosine 3-monooxygenase/tryptophan 5-monooxygenase activation protein theta)
- YWHAZ (tyrosine 3-monooxygenase/tryptophan 5-monooxygenase activation protein zeta)
